Organism: Homo sapiens
Source: Rat Genome Database disease ontology annotations
Evidence codes: EXP inferred from experiment; IAGP association of genotype and phenotype

Genes annotated directly (2):
- ELANE (elastase, neutrophil expressed): IAGP from ClinVar PMID:17576681
- WAS (WASP actin nucleation promoting factor): EXP from CTD PMID:17724125; IAGP from ClinVar; IAGP from OMIM; 15 more

Disease: X-linked severe congenital neutropenia
A severe congenital neutropenia that has material basis in hemizygous activating mutation in WAS on chromosome Xp11.23.
Identifier: DOID:0112128
Synonyms: SCNX; XLN
Parent terms: is a severe congenital neutropenia; is a X-linked recessive disease
